Organism: Homo sapiens
Source: Human Phenotype Ontology gene annotations

Genes with this phenotype in their diseases (3):
- ADAMTS15 (ADAM metallopeptidase with thrombospondin type 1 motif 15): arthrogryposis, distal, type 12 (OMIM:620545, 5/5)
- DSP (desmoplakin): lethal acantholytic epidermolysis bullosa (OMIM:609638, 1/1)
- SPTBN1 (spectrin beta, non-erythrocytic 1): developmental delay, impaired speech, and behavioral abnormalities (OMIM:619475, 1/29)

Further genes annotated to more specific terms (1):
- CTSC (cathepsin C)

Phenotype: Tapered distal phalanges of finger
A reduction in diameter of the distal phalanx of finger towards the distal end.
Identifier: HP:0009884
Synonyms: Tapered distal phalanges; Tapered distal phalanges of the hand; Tapered outermost finger bone
Parent terms: is a Abnormal distal phalanx morphology of finger
Child terms with annotated genes: Tapering pointed ends of distal finger phalanges (1)
